Disease: primary ciliary dyskinesia 16
Species: Homo sapiens
Database: GenCC gene-disease validity submissions
Identifier: MONDO:0013525

Genes (1):
- DNAL1 (dynein axonemal light chain 1): moderate (autosomal recessive, Ambry Genetics); definitive (autosomal recessive, ClinGen) PMID:20451645 PMID:21496787; strong (autosomal recessive, Labcorp Genetics (formerly Invitae)) PMID:1921462 PMID:21496787; moderate (autosomal recessive, PanelApp Australia) PMID:21496787
